microRNA set: SLMO2
Species: Homo sapiens
Database: miEAA, NPInter mature

microRNAs (50):
- hsa-miR-100-5p
- hsa-miR-10a-3p
- hsa-miR-10b-3p
- hsa-miR-1224-3p
- hsa-miR-125a-3p
- hsa-miR-125b-5p
- hsa-miR-130a-3p
- hsa-miR-130b-3p
- hsa-miR-133b
- hsa-miR-140-3p
- hsa-miR-143-3p
- hsa-miR-148a-3p
- hsa-miR-148b-3p
- hsa-miR-152-3p
- hsa-miR-16-1-3p
- hsa-miR-17-3p
- hsa-miR-182-3p
- hsa-miR-185-3p
- hsa-miR-1911-3p
- hsa-miR-1972
- hsa-miR-19b-1-5p
- hsa-miR-223-3p
- hsa-miR-296-3p
- hsa-miR-299-3p
- hsa-miR-301a-3p
- hsa-miR-301b-3p
- hsa-miR-3065-3p
- hsa-miR-3152-3p
- hsa-miR-3163
- hsa-miR-335-3p
- hsa-miR-362-5p
- hsa-miR-376a-3p
- hsa-miR-376b-3p
- hsa-miR-382-5p
- hsa-miR-4295
- hsa-miR-4306
- hsa-miR-4319
- hsa-miR-454-3p
- hsa-miR-4770
- hsa-miR-487b-3p
- hsa-miR-495-3p
- hsa-miR-500b-5p
- hsa-miR-579-3p
- hsa-miR-593-3p
- hsa-miR-6088
- hsa-miR-613
- hsa-miR-631
- hsa-miR-7-1-3p
- hsa-miR-7-2-3p
- hsa-miR-767-3p
